# thiamine transport

Organism: Mus musculus
Source: Gene Ontology annotations
Aspect: biological process
Evidence codes: IBA biological aspect of ancestor; IDA direct assay; IEA electronic annotation; IMP mutant phenotype; ISO sequence orthology

The directed movement of thiamine into, out of or within a cell, or between cells, by means of some agent such as a transporter or pore. Thiamine is vitamin B1, a water soluble vitamin present in fresh vegetables and meats, especially liver.

Genes annotated directly (5):
- Slc19a2 (solute carrier family 19 (thiamine transporter), member 2): acts upstream of or within, IDA PMID:11481326 | involved in, IDA PMID:11592824; IMP PMID:12393806; IDA PMID:35512554; IMP PMID:35724964; 5 more
- Slc19a3 (solute carrier family 19, member 3): acts upstream of or within, ISO PMID:11731220 | involved in, IMP PMID:22194418; IDA PMID:35512554; IEA; ISO
- Slc22a1 (solute carrier family 22 (organic cation transporter), member 1): involved in, IEA; ISO
- Slc35f3 (solute carrier family 35, member F3): involved in, IBA; IEA; ISO
- Slco5a1 (solute carrier organic anion transporter family, member 5A1): involved in, IEA; ISO

Further genes annotated to more specific terms (5):
- Slc22a2 (solute carrier family 22 (organic cation transporter), member 2)
- Slc25a19 (solute carrier family 25 (mitochondrial thiamine pyrophosphate carrier), member 19)
- Slc44a4 (solute carrier family 44, member 4)
- Slc47a1 (solute carrier family 47, member 1)
- Slc47a2 (solute carrier family 47, member 2)

Identifier: GO:0015888
Synonyms: thiamin transport; vitamin B1 transport
Parent terms: is a vitamin transport; is a nitrogen compound transport; is a sulfur compound transport
Child terms with annotated genes: thiamine transmembrane transport (8)
